M16.8
Homo sapiens, BloodGen3 blood transcription modules

Module aggregate: A6
Method: co-expression across 16 blood transcriptome conditions

Genes (116):
- ABCB6 (ATP binding cassette subfamily B member 6 (LAN blood group))
- ABCF2 (ATP binding cassette subfamily F member 2)
- ACSM3 (acyl-CoA synthetase medium chain family member 3)
- AFAP1L2 (actin filament associated protein 1 like 2)
- AGL (amylo-alpha-1,6-glucosidase and 4-alpha-glucanotransferase)
- AMN1 (antagonist of mitotic exit network 1 homolog)
- ANKRD17 (ankyrin repeat domain 17)
- ARL6IP4 (ARF like GTPase 6 interacting protein 4)
- BCAT2 (branched chain amino acid transaminase 2)
- BCL2L2 (BCL2 like 2)
- BLM (BLM RecQ like helicase)
- BMPR2 (bone morphogenetic protein receptor type 2)
- C6orf120 (chromosome 6 open reading frame 120)
- CARS1 (cysteinyl-tRNA synthetase 1)
- CCDC69 (coiled-coil domain containing 69)
- CCDC90B (coiled-coil domain containing 90B)
- CDK5 (cyclin dependent kinase 5)
- CEBPE (CCAAT enhancer binding protein epsilon)
- CHERP (calcium homeostasis endoplasmic reticulum protein)
- CHRAC1 (chromatin accessibility complex subunit 1)
- CHRNB1 (cholinergic receptor nicotinic beta 1 subunit)
- CLTC (clathrin heavy chain)
- COG1 (component of oligomeric golgi complex 1)
- COPS8 (COP9 signalosome subunit 8)
- CXCR5 (C-X-C motif chemokine receptor 5)
- DDX19A (DEAD-box helicase 19A)
- DEFB131A (defensin beta 131A)
- DHDDS (dehydrodolichyl diphosphate synthase subunit)
- DHX9 (DExH-box helicase 9)
- DIS3L2 (DIS3 like 3'-5' exoribonuclease 2)
- DNM3 (dynamin 3)
- DUSP16 (dual specificity phosphatase 16)
- FBXW11 (F-box and WD repeat domain containing 11)
- FIBP (FGF1 intracellular binding protein)
- FIGNL1 (fidgetin like 1)
- FUNDC1 (FUN14 domain containing 1)
- GCNA (germ cell nuclear acidic peptidase)
- GFRA2 (GDNF family receptor alpha 2)
- GIN1 (gypsy retrotransposon integrase 1)
- GMPPB (GDP-mannose pyrophosphorylase B)
- GPATCH1 (G-patch domain containing 1)
- GPR137B (G protein-coupled receptor 137B)
- GTF2H1 (general transcription factor IIH subunit 1)
- GTF2IRD2B (GTF2I repeat domain containing 2B)
- HP1BP3 (heterochromatin protein 1 binding protein 3)
- HSP90B3P (heat shock protein 90 beta family member 3, pseudogene)
- ICA1 (islet cell autoantigen 1)
- ICMT (isoprenylcysteine carboxyl methyltransferase)
- ILRUN (inflammation and lipid regulator with UBA-like and NBR1-like domains)
- LMAN2 (lectin, mannose binding 2)
- LOC642017
- LOC652545
- LOC728944
- HS.245405
- HS.538554
- HS.538962
- MED8 (mediator complex subunit 8)
- METTL25B (methyltransferase like 25B)
- MFN1 (mitofusin 1)
- MTHFD1L (methylenetetrahydrofolate dehydrogenase (NADP+ dependent) 1 like)
- MYOM1 (myomesin 1)
- MZT1 (mitotic spindle organizing protein 1)
- NCKIPSD (NCK interacting protein with SH3 domain)
- NDFIP1 (Nedd4 family interacting protein 1)
- NFYA (nuclear transcription factor Y subunit alpha)
- NLRP1 (NLR family pyrin domain containing 1)
- NOD1 (nucleotide binding oligomerization domain containing 1)
- NUDT15 (nudix hydrolase 15)
- OGFOD1 (2-oxoglutarate and iron dependent oxygenase domain containing 1)
- OTULINL (OTU deubiquitinase with linear linkage specificity like)
- PCBP4 (poly(rC) binding protein 4)
- PDE12 (phosphodiesterase 12)
- PIGN (phosphatidylinositol glycan anchor biosynthesis class N)
- PIK3R4 (phosphoinositide-3-kinase regulatory subunit 4)
- PMF1 (polyamine modulated factor 1)
- PPIA (peptidylprolyl isomerase A)
- PPP1R12B (protein phosphatase 1 regulatory subunit 12B)
- PRKAG2 (protein kinase AMP-activated non-catalytic subunit gamma 2)
- QTRT2 (queuine tRNA-ribosyltransferase accessory subunit 2)
- RAB4A (RAB4A, member RAS oncogene family)
- RANBP3 (RAN binding protein 3)
- RASSF6 (Ras association domain family member 6)
- RCBTB2 (RCC1 and BTB domain containing protein 2)
- RETSAT (retinol saturase)
- RFXANK (regulatory factor X associated ankyrin containing protein)
- RIDA (reactive intermediate imine deaminase A)
- RMI2 (RecQ mediated genome instability 2)
- RPS6KC1 (ribosomal protein S6 kinase C1)
- RPS7 (ribosomal protein S7)
- SAYSD1 (SAYSVFN motif domain containing 1)
- SCAND1 (SCAN domain containing 1)
- SHLD1 (shieldin complex subunit 1)
- SLC38A10 (solute carrier family 38 member 10)
- SLC9A9 (solute carrier family 9 member A9)
- SMIM29 (small integral membrane protein 29)
- SNORA7B (small nucleolar RNA, H/ACA box 7B)
- SON (SON DNA and RNA binding protein)
- ST3GAL3 (ST3 beta-galactoside alpha-2,3-sialyltransferase 3)
- STAU2 (staufen double-stranded RNA binding protein 2)
- SULF2 (sulfatase 2)
- THADA (THADA armadillo repeat containing)
- TIGD7 (tigger transposable element derived 7)
- TIPRL (TOR signaling pathway regulator)
- TMEM177 (transmembrane protein 177)
- TMEM268 (transmembrane protein 268)
- TUBG1 (tubulin gamma 1)
- UBL5 (ubiquitin like 5)
- UBXN2A (UBX domain protein 2A)
- UHRF2 (ubiquitin like with PHD and ring finger domains 2)
- VAMP4 (vesicle associated membrane protein 4)
- ZFYVE27 (zinc finger FYVE-type containing 27)
- ZNF397 (zinc finger protein 397)
- ZNF585A (zinc finger protein 585A)
- ZNF706 (zinc finger protein 706)
- ZNF776 (zinc finger protein 776)
- ZNF839 (zinc finger protein 839)
